# Regulatory T (Treg) cell_Undefined_Human

Organism: Homo sapiens
Source: Harmonizome dataset CellMarker Gene-Cell Type Associations
Set type: cell type
Association: gene-cell type associations by data aggregation
Measurement: association by data aggregation

Regulatory T (Treg) cell cell from Undefined tissue from Human (CL_0000815) (CellMarker)

Genes (26):
- SELL (selectin L)
- EOS (eosinophilia, familial)
- TIGIT (T cell immunoreceptor with Ig and ITIM domains)
- ADA (adenosine deaminase)
- TNFRSF18 (TNF receptor superfamily member 18)
- FOXP3 (forkhead box P3)
- ENTPD1 (ectonucleoside triphosphate diphosphohydrolase 1)
- ACP2 (acid phosphatase 2, lysosomal)
- CCR4 (C-C motif chemokine receptor 4)
- CXCR6 (C-X-C motif chemokine receptor 6)
- CD4 (CD4 molecule)
- IL2RA (interleukin 2 receptor subunit alpha)
- CNGB1 (cyclic nucleotide gated channel subunit beta 1)
- CD101 (CD101 molecule)
- DPP4 (dipeptidyl peptidase 4)
- SMAD3 (SMAD family member 3)
- TNFRSF9 (TNF receptor superfamily member 9)
- ITGAE (integrin subunit alpha E)
- CTLA4 (cytotoxic T-lymphocyte associated protein 4)
- IL10 (interleukin 10)
- NT5E (5'-nucleotidase ecto)
- IL1R2 (interleukin 1 receptor type 2)
- TNFRSF4 (TNF receptor superfamily member 4)
- STAT5A (signal transducer and activator of transcription 5A)
- IKZF2 (IKAROS family zinc finger 2)
- LAG3 (lymphocyte activating 3)
